Organism: Homo sapiens
Source: Harmonizome dataset GO Biological Process Annotations 2023
Set type: biological process
Association: gene-biological process associations from curated gene annotations
Measurement: association by literature curation

Genes (28):
WTAP METTL3 RPUSD4 CBLL1 CMTR1 A1CF TRMT61A RPUSD2 TRUB2 PUS3 METTL8 TRMT10C TRUB1 VIRMA PCIF1 TRMT6 PUS7 HNRNPAB NSUN2 DKC1 APOBEC1 METTL14 TRMT61B PUS1 METTL4
ZC3H13 METTL16 PUS7L

Gene list: mRNA modification
The covalent alteration of one or more nucleotides within an mRNA molecule to produce an mRNA molecule with a sequence that differs from that coded genetically. (Gene Ontology, GO_0016556)
Link: http://amigo.geneontology.org/amigo/term/GO_0016556
